Organism: Sus scrofa
Source: Gene Ontology annotations
Aspect: biological process
Evidence codes: IEA electronic annotation

Genes annotated directly (1):
- RB1 (RB transcriptional corepressor 1): involved in, IEA

Further genes annotated to more specific terms (14):
BMP2, COLGALT1, DDR2, EFEMP2, EMILIN1, IER3IP1, IL6, MELTF, PDPN, PLAUR, POPDC1, RGCC, SMAD4, TNXB

GO term: positive regulation of extracellular matrix organization
Any process that activates or increases the frequency, rate or extent of extracellular matrix organization.
Identifier: GO:1903055
Synonyms: positive regulation of extracellular matrix organisation; up regulation of extracellular matrix organisation; up regulation of extracellular matrix organization; up-regulation of extracellular matrix organisation; up-regulation of extracellular matrix organization; upregulation of extracellular matrix organisation
Parent terms: is a positive regulation of cellular component organization; is a regulation of extracellular matrix organization
Regulates: positively regulates extracellular matrix organization
Child terms with annotated genes: positive regulation of extracellular matrix constituent secretion (2); positive regulation of extracellular matrix disassembly (5); positive regulation of extracellular matrix assembly (4); positive regulation of collagen fibril organization (4)
